Set: OXAZEPAM
Species: Homo sapiens
Database: Harmonizome dataset DGIdb Drug Targets 2026
Description: A 1,4-benzodiazepinone that is 1,3-dihydro-2H-1,4-benzodiazepin-2-one substituted by a chloro group at position 7, a hydroxy group at position 3 and phenyl group at position 5. (Chemical Entities of Biological Interest Ontology, CHEBI_7823)
Link: https://dgidb.org/results?searchType=drug&searchTerms=OXAZEPAM
Set type: drug
Association: protein-drug associations by data aggregation and curation
Measurement: association by data aggregation

Genes (26):
- UGT2B15 (UDP glucuronosyltransferase family 2 member B15)
- UGT2B7 (UDP glucuronosyltransferase family 2 member B7)
- GABRR2 (gamma-aminobutyric acid type A receptor subunit rho2)
- GABRR3 (gamma-aminobutyric acid type A receptor subunit rho3)
- GABRR1 (gamma-aminobutyric acid type A receptor subunit rho1)
- GABRQ (gamma-aminobutyric acid type A receptor subunit theta)
- UGT1A9 (UDP glucuronosyltransferase family 1 member A9)
- GABRG1 (gamma-aminobutyric acid type A receptor subunit gamma1)
- GABRE (gamma-aminobutyric acid type A receptor subunit epsilon)
- GABRD (gamma-aminobutyric acid type A receptor subunit delta)
- GABRB3 (gamma-aminobutyric acid type A receptor subunit beta3)
- GABRB1 (gamma-aminobutyric acid type A receptor subunit beta1)
- GABRG2 (gamma-aminobutyric acid type A receptor subunit gamma2)
- GABRP (gamma-aminobutyric acid type A receptor subunit pi)
- GABRB2 (gamma-aminobutyric acid type A receptor subunit beta2)
- GABRG3 (gamma-aminobutyric acid type A receptor subunit gamma3)
- GABRA4 (gamma-aminobutyric acid type A receptor subunit alpha4)
- GABRA6 (gamma-aminobutyric acid type A receptor subunit alpha6)
- TSPO (translocator protein)
- GABRA3 (gamma-aminobutyric acid type A receptor subunit alpha3)
- GABRA2 (gamma-aminobutyric acid type A receptor subunit alpha2)
- GABRA5 (gamma-aminobutyric acid type A receptor subunit alpha5)
- GABRA1 (gamma-aminobutyric acid type A receptor subunit alpha1)
- CYP2C19 (cytochrome P450 family 2 subfamily C member 19)
- CYP3A4 (cytochrome P450 family 3 subfamily A member 4)
- AR (androgen receptor)
